# basal ganglia disease

Organism: Homo sapiens
Source: DISEASES (Jensen lab), knowledge channel; confidence from 1 to 5

A brain disease that is characterized by dysfunctional movement, located in basal ganglia that has material basis in diseased components of the basal ganglia and associated neural circuits.

Genes annotated directly (1):
- SLC19A3 (solute carrier family 19 member 3): confidence 5, MedlinePlus

Further genes annotated to more specific terms (76):
ACBD6, ADAR, AGRN, APOE, APP, ATP13A2, ATP1A3, ATP6AP2, ATP7B, ATXN2, CHCHD2, CHMP2B, COQ2, DCAF17, DCTN1, DNAJC13, DNAJC6, EIF4G1, FBXO7, GBA1, GCH1, GIGYF2, GRN, HNRNPA1, HNRNPA2B1,
HTRA2, HTT, IFIH1, LRRK2, LSM11, MAP1B, MAPT, NR4A2, PANK2, PARK7, PINK1, PLA2G6, PRKN, PRKRA, PRNP, PSAP, PTPA, PTRHD1, RAB32, RAB39B, RNASEH2A, RNASEH2B, RNASEH2C, SAMHD1, SLC18A2,
SLC30A10, SLC39A14, SLC6A3, SLITRK1, SNCA, SNCAIP, SNCB, SYNJ1, TAF1, TH, THAP1, TMEM175, TMEM230, TREX1, TRPM7, U7, UCHL1, UQCRC1, VCP, VPS13C, VPS35, WARS2, YWHAE, YWHAG, YWHAQ,
YWHAZ

Identifier: DOID:679
Synonyms: basal ganglia diseases; Basal Ganglia Disorder; basal ganglia disorders; Extrapyramidal Disorder; Extrapyramidal Disorders; Lenticulostriate Disorder
Parent terms: is a brain disease
Child terms with annotated genes: biotin-responsive basal ganglia disease (1); basal ganglia calcification (9); Parkinsonism (55); Woodhouse-Sakati syndrome (1); Gilles de la Tourette syndrome (1); Huntington's disease (1); pantothenate kinase-associated neurodegeneration (1); multiple system atrophy (3); progressive supranuclear palsy (1); Wilson disease (2); Dystonia Musculorum Deformans (1); frontotemporal dementia (6)
